transcription by RNA polymerase II
Xenopus tropicalis, Gene Ontology annotations

The synthesis of RNA from a DNA template by RNA polymerase II (RNAP II), originating at an RNA polymerase II promoter. Includes transcription of messenger RNA (mRNA) and certain small nuclear RNAs (snRNAs).

Identifier: GO:0006366
Synonyms: transcription from Pol II promoter; transcription from RNA polymerase II promoter
Parent terms: is a DNA-templated transcription
Child terms with annotated genes: RNA polymerase II promoter clearance (4); transcription initiation at RNA polymerase II promoter (42); transcription elongation by RNA polymerase II (30); termination of RNA polymerase II transcription (5); mRNA transcription by RNA polymerase II (1); snRNA transcription by RNA polymerase II (9)
Aspect: biological process
Evidence codes: IBA biological aspect of ancestor; IEA electronic annotation; ISS sequence or structural similarity

Genes annotated directly (5):
- cdk9 (cyclin-dependent kinase 9): acts upstream of or within, ISS
- taf13 (TATA-box binding protein associated factor 13): acts upstream of or within, IEA | involved in, IBA
- tbp (TATA-box binding protein): acts upstream of or within, ISS
- tbpl1 (TATA-box binding protein like 1): acts upstream of or within, ISS; IEA
- tbpl2 (TATA-box binding protein like 2): acts upstream of or within, ISS

Genes annotated directly: acts upstream of or within, IEA (19):
- ell (elongation factor RNA polymerase II)
- ell3 (elongation factor RNA polymerase II-like 3)
- eloa (elongin A)
- gtf2f2 (general transcription factor IIF subunit 2)
- gtf2h4 (general transcription factor IIH subunit 4)
- gtf2ird1 (GTF2I repeat domain containing 1)
- LOC100497894 (elongin-A)
- med16 (mediator complex subunit 16)
- nfil3 (nuclear factor, interleukin 3 regulated)
- polr2a (RNA polymerase II subunit A)
- polr2j (polymerase (RNA) II (DNA directed) polypeptide J, 13.3kDa)
- prdm4 (PR domain 4)
- rpap1 (RNA polymerase II associated protein 1)
- snapc5 (small nuclear RNA activating complex polypeptide 5)
- supt3h (SPT3 homolog, SAGA and STAGA complex component)
- taf1 (TATA-box binding protein associated factor 1)
- taf3 (TATA-box binding protein associated factor 3)
- taf4 (TATA-box binding protein associated factor 4)
- taf4b (TATA-box binding protein associated factor 4b)

Genes annotated directly: involved in, IBA (12):
ccdc124, drap1, ercc2, gtf2a1, gtf2a1l, gtf2h1, gtf2h5, polr2c, polr2e, polr2f, polr2l.2, sirt5

Further genes annotated to more specific terms (72):
- polr2m (RNA polymerase II subunit M)
- usp15 (ubiquitin specific peptidase 15)
- wdr5 (WD repeat domain 5)
- taf6 (TATA-box binding protein associated factor 6)
- tcea3 (transcription elongation factor A (SII), 3)
- polr2i (polymerase (RNA) II subunit I)
- eny2 (enhancer of yellow 2 homolog)
- pbrm1 (polybromo 1)
- polr2d (polymerase (RNA) II (DNA directed) polypeptide D)
- zgrf1 (zinc finger, GRF-type containing 1)
- gtf2e1 (general transcription factor IIE subunit 1)
- elof1 (elongation factor 1)
- taf5 (TATA-box binding protein associated factor 5)
- gtf2e2 (general transcription factor IIE subunit 2)
- snapc4 (small nuclear RNA activating complex polypeptide 4)
- taf8 (TATA-box binding protein associated factor 8)
- taf10 (TATA-box binding protein associated factor 10)
- dr1 (down-regulator of transcription 1)
- ints6l (integrator complex subunit 6 like)
- tet3 (tet methylcytosine dioxygenase 3)
- taf6l (TATA-box binding protein associated factor 6 like)
- taf11 (TATA-box binding protein associated factor 11)
- LOC100490835
- ctr9 (CTR9 homolog, Paf1/RNA polymerase II complex component)
- gtf2a2 (general transcription factor IIA 2)
- polr2b (polymerase (RNA) II (DNA directed) polypeptide B, 140kDa)
- skic8 (SKI8 subunit of superkiller complex)
- rprd1b (regulation of nuclear pre-mRNA domain containing 1B)
- gtf2f1 (general transcription factor IIF subunit 1)
- taf9b (TATA-box binding protein associated factor 9b)
- setx (senataxin)
- ssu72 (SSU72 homolog, RNA polymerase II CTD phosphatase)
- tceanc (transcription elongation factor A (SII) N-terminal and central domain containing)
- elp2 (elongator acetyltransferase complex subunit 2)
- eaf1 (ELL associated factor 1)
- ints6 (integrator complex subunit 6)
- tox4 (TOX high mobility group box family member 4)
- supt5h (SPT5 homolog, DSIF elongation factor subunit)
- pcf11 (PCF11, cleavage and polyadenylation factor subunit)
- tcea1 (transcription elongation factor A (SII), 1)
- ice1 (interactor of little elongation complex ELL subunit 1)
- cdk7 (cyclin-dependent kinase 7)
- ints9 (integrator complex subunit 9)
- paf1 (PAF1 homolog, Paf1/RNA polymerase II complex component)
- atad2b (ATPase family, AAA domain containing 2B)
- ocel1.2 (occludin/ELL domain containing 1 gene 2)
- taf2 (TATA-box binding protein associated factor 2)
- gtf2b (general transcription factor 2B)
- ell2 (elongation factor, RNA polymerase II 2)
- wdr82 (WD repeat domain 82)
- leo1 (LEO1 homolog, Paf1/RNA polymerase II complex component)
- fam47e (family with sequence similarity 47 member E)
- ccnh (cyclin H)
- taf7L (TATA-box binding protein associated factor 7 like)
- ercc3 (excision repair cross-complementation group 3)
- ints12 (integrator complex subunit 12)
- pcid2 (PCI domain containing 2)
- snapc1 (small nuclear RNA activating complex polypeptide 1)
- supt4h1 (SPT4 homolog, DSIF elongation factor subunit)
- elob (elongin B)
- snapc3 (small nuclear RNA activating complex polypeptide 3)
- ints14 (integrator complex subunit 14)
- supt6h (SPT6 homolog, histone chaperone)
- eaf2 (ELL associated factor 2)
- rprd1a (regulation of nuclear pre-mRNA domain containing 1a)
- ints13 (integrator complex subunit 13)
- kat7 (lysine acetyltransferase 7)
- ice2 (interactor of little elongation complex ELL subunit 2)
- atad2 (ATPase family, AAA domain containing 2)
- taf12 (TATA-box binding protein associated factor 12)
- gtf2e1.2 (general transcription factor IIE, polypeptide 1, alpha 56kDa, gene 2)
- cdc73 (cell division cycle 73)
